Disease: X-linked reticulate pigmentary disorder
Species: Homo sapiens
Database: Rat Genome Database disease ontology annotations
Description: A pigmentation disease characterized by early onset of recurrent respiratory infections, failure to thrive resulting from inflammatory gastroenteritis or colitis, and reticular pigmentation abnormalities of the skin in hemizygous males and only pigmentary abnormalities along the lines of Blaschko in heterozygous females that has material basis in mutation in the POLA1 gene on chromosome Xp22.1-p21.3.
Identifier: DOID:0111834
Synonyms: familial cutaneous amyloidosis; Partington disease; PDR; Pigmentary disorder, reticulate, with systemic manifestations, X-linked; reticulate pigmentary disorder with systemic manifestations; X-linked reticulate pigmentary disorder with systemic manifestations
Parent terms: is a X-linked monogenic disease; is a pigmentation disease; is a Familial Amyloidosis; is a Genetic Skin Diseases
Evidence codes: EXP inferred from experiment; IAGP association of genotype and phenotype

Genes annotated directly (1):
- POLA1 (DNA polymerase alpha 1, catalytic subunit): EXP from CTD; IAGP from ClinVar; IAGP from OMIM; 3 more
